Organism: Homo sapiens
Source: Harmonizome dataset GO Biological Process Annotations 2025
Set type: biological process
Association: gene-biological process associations from curated gene annotations
Measurement: association by literature curation

Genes (10):
ABL1 AGER APOE APP C22orf39 EPHA4 FAM107A FXR1 PTN TYROBP

Gene list: negative regulation of long-term synaptic potentiation
Link: http://amigo.geneontology.org/amigo/term/GO:1900272
